Organism: Homo sapiens
Source: ChIP-Atlas target genes
Method: ChIP-seq peaks within 1 kb of the transcription start site, averaged over public experiments; at most 1,000 genes are listed

Genes ranked by mean peak score (21):
NEK4 GABPB1 HDAC4 TAF7 SRSF6 EPC1 USP1 COMMD1 CCT4 CKS2 ZZZ3 MITD1 RPL24 PPFIA4 SF3B3 COG4 RCOR1 IBA57 IPO9 RNF220 ZNF766

Factor: ZNHIT1 (zinc finger HIT-type containing 1)
